Organism: Xenopus laevis
Source: Alliance of Genome Resources disease annotations
Evidence codes: IEA electronic annotation

Associated genes (2):
- hells.L (helicase, lymphoid specific L homeolog): implicated via orthology, IEA based on HELLS (Hsa)
- hells.S (helicase, lymphoid specific S homeolog): implicated via orthology, IEA based on HELLS (Hsa)

Disease: immunodeficiency-centromeric instability-facial anomalies syndrome 4
An immunodeficiency-centromeric instability-facial anomalies syndrome characterized by autosomal recessive inheritance, recurrent infections in childhood and variable dysmorphic facial features that has material basis in homozygous or compound heterozygous mutation in the HELLS gene on chromosome 10q23.
Identifier: DOID:0090011
Synonyms: HELLS-RELATED CONDITION; ICF4; ICF syndrome 4
Parent terms: is a immunodeficiency-centromeric instability-facial anomalies syndrome
